Organism: Drosophila melanogaster
Source: Gene Ontology annotations
Aspect: molecular function
Evidence codes: IBA biological aspect of ancestor; IDA direct assay; IEA electronic annotation

Genes annotated directly (11):
- Cbp20 (cap binding protein 20): enables, IBA
- Dcps (Decapping enzyme, scavenger): enables, IBA; IEA
- eIF4E1 (eukaryotic translation initiation factor 4E1): enables, IDA PMID:15804566; IDA PMID:15882623; IDA PMID:22833128; IDA PMID:8027064; 2 more
- eIF4E3 (eukaryotic translation initiation factor 4E3): enables, IDA PMID:15804566; IDA PMID:22833128; IBA; IEA
- eIF4E4 (eukaryotic translation initiation factor 4E4): enables, IDA PMID:15804566; IBA; IEA
- eIF4E5 (eukaryotic translation initiation factor 4E5): enables, IDA PMID:15804566; IBA; IEA
- eIF4E6 (eukaryotic translation initiation factor 4E6): enables, IDA PMID:15804566; IBA; IEA
- eIF4E7 (eukaryotic translation initiation factor 4E7): enables, IDA PMID:15804566; IBA; IEA
- eIF4EHP (eukaryotic translation initiation factor 4E homologous protein): enables, IDA PMID:15804566; IDA PMID:15882623; IBA
- eIF4G1 (eukaryotic translation initiation factor 4G1): enables, IDA PMID:17611222
- eIF4G2 (eukaryotic translation initiation factor 4G2): enables, IDA PMID:17611222

GO term: RNA 7-methylguanosine cap binding
Binding to a 7-methylguanosine group added cotranscriptionally to the 5' end of RNA molecules transcribed by polymerase II.
Identifier: GO:0000340
Synonyms: RNA m7G cap binding
Parent terms: is a RNA cap binding
